Set: multicellular organismal water homeostasis
Species: Homo sapiens
Database: Harmonizome dataset GO Biological Process Annotations 2015
Description: Any process involved in the maintenance of an internal steady state of water within a tissue, organ, or a multicellular organism. (Gene Ontology, GO_0050891)
Link: http://amigo.geneontology.org/amigo/term/GO:0050891
Set type: biological process

Genes (55):
- ABCA12 (ATP binding cassette subfamily A member 12)
- ADCY1 (adenylate cyclase 1)
- ADCY2 (adenylate cyclase 2)
- ADCY3 (adenylate cyclase 3)
- ADCY4 (adenylate cyclase 4)
- ADCY5 (adenylate cyclase 5)
- ADCY6 (adenylate cyclase 6)
- ADCY7 (adenylate cyclase 7)
- ADCY8 (adenylate cyclase 8)
- ADCY9 (adenylate cyclase 9)
- ALOX12 (arachidonate 12-lipoxygenase, 12S type)
- ALOX12B (arachidonate 12-lipoxygenase, 12R type)
- ALOXE3 (arachidonate epidermal lipoxygenase 3)
- AQP1 (aquaporin 1 (Colton blood group))
- AQP2 (aquaporin 2)
- AQP3 (aquaporin 3 (Gill blood group))
- AQP4 (aquaporin 4)
- AVP (arginine vasopressin)
- AVPR2 (arginine vasopressin receptor 2)
- BPIFA1 (BPI fold containing family A member 1)
- CDH1 (cadherin 1)
- CLDN1 (claudin 1)
- CLDN4 (claudin 4)
- CYP11B2 (cytochrome P450 family 11 subfamily B member 2)
- CYP26B1 (cytochrome P450 family 26 subfamily B member 1)
- CYP4A11 (cytochrome P450 family 4 subfamily A member 11)
- CYP4F12 (cytochrome P450 family 4 subfamily F member 12)
- CYP4F2 (cytochrome P450 family 4 subfamily F member 2)
- FLG (filaggrin)
- FLG2 (filaggrin 2)
- GAK (cyclin G associated kinase)
- GBA1 (glucosylceramidase beta 1)
- HRNR (hornerin)
- KDF1 (keratinocyte differentiation factor 1)
- KRT1 (keratin 1)
- KRT16 (keratin 16)
- MYO5B (myosin VB)
- PRKACA (protein kinase cAMP-activated catalytic subunit alpha)
- PRKACB (protein kinase cAMP-activated catalytic subunit beta)
- PRKACG (protein kinase cAMP-activated catalytic subunit gamma)
- PRKAR1A (protein kinase cAMP-dependent type I regulatory subunit alpha)
- PRKAR1B (protein kinase cAMP-dependent type I regulatory subunit beta)
- PRKAR2A (protein kinase cAMP-dependent type II regulatory subunit alpha)
- PRKAR2B (protein kinase cAMP-dependent type II regulatory subunit beta)
- RAB11A (RAB11A, member RAS oncogene family)
- RAB11FIP2 (RAB11 family interacting protein 2)
- SCNN1A (sodium channel epithelial 1 subunit alpha)
- SCNN1B (sodium channel epithelial 1 subunit beta)
- SCNN1G (sodium channel epithelial 1 subunit gamma)
- SFN (stratifin)
- SRF (serum response factor)
- TFAP2B (transcription factor AP-2 beta)
- TMEM79 (transmembrane protein 79)
- TP63 (tumor protein p63)
- WFS1 (wolframin ER transmembrane glycoprotein)
